Relations of Homo sapiens URGCP in curated interaction databases, through Pathway Commons

URGCP interacts with AAK1 (IntAct/BioGRID) [PMID 27173435]; ACAD11 (BioGRID) [PMID 33961781]; APEX1 (BioGRID) [PMID 28986522]; ASPSCR1 (BioGRID) [PMID 33961781]; BAG2 (BioGRID) [PMID 33961781]; BAG3 (BioGRID) [PMID 33961781]; CCDC88A (IntAct/BioGRID) [PMID 27173435]; CHMP5 (IntAct/BioGRID/HPRD) [PMID 16730941]; CUEDC1 (BioGRID) [PMID 33961781]; DDX39A (BioGRID) [PMID 32393512]; DNAJA2 (BioGRID) [PMID 33961781]; DNAJC7 (IntAct/BioGRID) [PMID 28514442, 33961781]; EYA4 (IntAct/BioGRID) [PMID 27173435]; HECTD1 (BioGRID) [PMID 33711283, 33961781]; HSPA1L (BioGRID) [PMID 33961781]; HSPA2 (BioGRID) [PMID 33961781]; HSPA8 (BioGRID) [PMID 33961781]; LMBR1L (BioGRID) [PMID 31073040]; NTRK1 (BioGRID) [PMID 25921289]; PLEC (IntAct/BioGRID) [PMID 27173435]; PLEKHA4 (BioGRID) [PMID 31091453]; PPIP5K2 (IntAct/BioGRID) [PMID 27173435]; PRNP (BioGRID) [PMID 36543142]; PTGES3 (BioGRID) [PMID 33961781]; SEC24B (IntAct/BioGRID) [PMID 27173435].
URGCP interacts with STUB1 (BioGRID) [PMID 33961781]; TRIM67 (BioGRID) [PMID 36215168]; UBE2D1 (BioGRID) [PMID 33961781]; UBE2D4 (BioGRID) [PMID 33961781]; VIM (BioGRID) [PMID 22939629]; ZRANB1 (BioGRID) [PMID 33853758].